Organism: Homo sapiens
Source: Gene Ontology annotations
Aspect: molecular function
Evidence codes: IBA biological aspect of ancestor; IDA direct assay; IEA electronic annotation; IMP mutant phenotype

Genes annotated directly (4):
- GLRA1 (glycine receptor alpha 1): enables, IDA PMID:16144831; IDA PMID:2155780; IMP PMID:7920629; IDA PMID:8137830; 1 more
- GLRA2 (glycine receptor alpha 2): enables, IDA PMID:2155780; IEA
- GLRA3 (glycine receptor alpha 3): enables, IDA PMID:26416729; IEA
- GLRB (glycine receptor beta): contributes to, IDA PMID:8717357; IBA | enables, IEA

Complexes and other annotated entities (1):
- Glycine receptor complex, GLRA1-GLRB: enables, IDA PMID:35526563

GO term: extracellularly glycine-gated chloride channel activity
Enables the transmembrane transfer of a chloride ion by a channel that opens when glycine is bound by the channel complex or one of its constituent parts on the extracellular side of the plasma membrane.
Identifier: GO:0016934
Synonyms: extracellular-glycine-gated chloride channel activity
Parent terms: is a inhibitory extracellular ligand-gated monoatomic ion channel activity; is a chloride channel activity; is a extracellularly glycine-gated ion channel activity; is a ligand-gated monoatomic anion channel activity
